LINC01038
Homo sapiens, Enrichr library lncHUB lncRNA Co-Expression

Set type: genes whose expression correlates most with the named gene across public RNA-seq samples
Resource: https://amp.pharm.mssm.edu/lnchub/

Genes (100):
IQCF2, ELOA3BP, HES2, TMOD4, GLYATL3, ABRA, ELOA3P, LSMEM1, ELOA3DP, USP17L12, USP17L20, USP17L5, YIPF7, CLCN1, OR8U3, CIMAP1A, USP17L27, PGLYRP3, FSD2, ITGB4, MSS51, USP17L29, UBALD2, GJB4, AGBL1,
USP17L23, UCP3, USP31, C10orf71, FGF6, USP17L26, USP17L15, PRSS48, SMCO1, OR1S2, ACTN3, OR6K6, OR6V1, MYH2, PPP1R3A, IFNA4, FBP2, SMTNL1, ACTA1, SMPX, OR13C8, CENPW, TMEM191B, CAVIN4, OR4C5,
STRIT1, USP17L19, OR2A2, USP17L21, PPP1R13L, KCNA7, PIM1, BOLL, OR8B12, MEAK7, S100A12, TTN, USP17L11, TBC1D22B, GJA9, USP17L28, KLHL31, USP17L25, OR1S1, ASB12, CAPNS2, APOBEC2, OR9I1, MYPN, LRRC30,
CDIN1, USP17L18, AMPD1, OR10C1, USP17L22, ODF1, CSRP3, MYLK2, CACNA1S, DGKH, OR5W2, S100A11, USP17L17, USP17L30, USP17L13, LGALS7, LMOD3, GPR157, DUSP29, OR14J1, OR2A12, EPHX3, GPR87, USP17L24, ZCCHC13
